# PMC2657476__F1

Organism: Homo sapiens
Source: Harmonizome dataset PFOCR Pathway Figure Associations 2024
Set type: pathway
Association: protein-pathway associations extracted from figures in published literature
Measurement: association by literature curation

ErbB Receptors in the Biology and Pathology of the Aerodigestive Tract (Pathway Figure Optical Character Recognition, )

Genes (8):
GAB1 GRB2 BCL2 SRC EGFR BAD STAT3 PDK1

Study: PMC2657476
Link: https://pfocr.wikipathways.org/figures/PMC2657476__F1.html
